# TFAP2E (transcription factor AP-2 epsilon)

Organism: Homo sapiens
Source: ChEA3 tissue library, retina
Content: genes co-expressed with the factor in samples of this tissue

Co-expressed genes (300):
NEUROD4 ART3 MPPED2 FABP7 SYT6 SLC6A17 CLK4 RPL12P30 CCNG2 BMAL1 KDR SLC25A27 PLGLB1 BTG1 B3GLCT MTERF4 SCYL3 LHX9 PTPRZ1 ILDR2 ABCA17P SRRM4 GTF2IRD2B RIMBP2 FAM184B
MAB21L1 AMER2 RORB ASCL1 FBXW7 CXXC4 BTBD8 SOX4 EML4 ANGPTL1 NIPAL1 UNCX EPC1 DENND11 CSRNP3 LGR4 NCAM1 STON1 SEMA5B FRYL TRIM9 MED13L GPM6A P2RY1 CRIP3
RP11-480N24.4 CNOT6L MOB3B RP11-174C7.1 MTERF2 PRRT4 BHLHE22 GRAMD1C HEYL RBM6 MAGI1 GRID2 OTX2 ZBTB37 TDRD6 MDGA1 NEUROG2 ZNF385D ZNF704 ZNF596 TFAP2A NSG2 CLK1 C11orf87 TRIM67
GRIK2 DCAF8 CXCL13 SNRPGP10 MRPL9P1 SF3B1 GATB SORCS1 RBM48 EPHB2 AIF1L UBXN4 RBM33 CYP4F25P EEPD1 N4BP2L2 SECISBP2 TRMT13 RBM5 RPL35AP15 RSPO2 PAG1 USP47 OLFML2B CREBZF
YTHDC1 GLI3 CLASP2 DPY19L2 ZNF767P TRIB2 KLHDC8A CROCCP3 MAEL GRIA4 ZNF292 TRAK1 RP11-3B12.4 TFAP2B PLEKHA7 SLC6A3 NBEA PNISR LHX4 TP53AIP1 AKAP7 MSL2 RASGEF1B RALGPS2 BAZ2B
RASA4 WDR19 RP11-33B1.1 CCDC174 EPC2 KCTD6 ZEB2 GRM8 HEY2 KMT5B PROKR1 COMMD3 CCDC88A RP11-143N13.3 CGN KDM3A NR2E1 CADM3 MARCHF8 ZBTB18 THSD7A CTD-2195M15.1 NIPBL ZNF300P1 WASH5P
KMT2A AJAP1 LRRTM2 RGS8 CRYBG3 GRIN3A TKTL2 PHIP CNOT2 OGA TUT4 TIA1 ZNF318 ZNF488 KIT MYB FBXO3 AGO4 NEUROD1 C2CD5 MRLN GRIA1 SULT1C4 RP11-195B21.3 DST
LEMD1 SYTL4 OR10U1P ZNF438 RHBDL3 ANKRD20A2P UBN2 BBIP1 AGAP4 RP1-97D16.1 DAB1 GS1-304P7.1 ARHGEF19 ARMC8 BACH2 HECTD2 PLPPR1 PRDM1 ZNF713 MON2 BCLAF1 ZFP37 ZFP2 C9orf72 AP002530.2
TOP2B NKTR RP11-143N13.4 RP11-106M3.2 NAA16 EFCAB7 ZNF3 ZFP62 AC005752.10 RSF1 UBXN7 PAN3 HNRNPH1 PEX1 TBX21 QTMAN TTC21B MARCHF1 KMT2E ZNF248 FAM184A NR2C2 HDAC9 FAM161A CR848007.2
TOX3 B3GALT2 CELF2 LMBR1L ZNF454 ZNF654 EMSY KCNH8 MMD2 VSX2 CHD7 IGSF9 NES NAT8 KANSL1L SCTR PCM1 PHF20L1 RP11-295P9.13 MEIS1 CFAP44 RP11-1021O19.2 SRGAP3 TTC14 SOX2
CADPS GRM6 TMEM161B ANKRD26P4 PCF11 DDX17 LRCH3 KDM7A NWD2 RIPOR2 SSBP2 RP11-204M4.1 FAT3 LGALS9DP ZSWIM5 ADGRL3 RP11-213G2.3 SPICE1 ZNF140 GAS1 RCOR3 PRPF3 DCTN4 SENP7 PPIEL
ATF7IP ZNF300 CREB1 NKD1 MTHFD2L ZNF84 TMTC2 FOXP2 ADCY10P1 PRDM13 KANSL3 DAPK1 PLD4 C3orf70 DPY19L2P4 DMTF1 CREB5 CCDC93 LCORL TRIM52 GLCCI1 FBXO42 SLCO5A1 IGSF9B CLVS1
